# MED7 (mediator complex subunit 7)

Organism: Homo sapiens
Source: ChIP-Atlas target genes
Method: ChIP-seq peaks within 1 kb of the transcription start site, averaged over public experiments; at most 1,000 genes are listed

Genes ranked by mean peak score (6):
MTRNR2L2 MTRNR2L8 RGPD2 RGPD1 MTRNR2L9 MTRNR2L10
